amino acid sensor activity
Sus scrofa, Gene Ontology annotations

Binding to and responding, e.g. by conformational change, to changes in the cellular level of an amino acid.

Identifier: GO:0140785
Synonyms: amino acid sensing activity
Parent terms: is a molecular sensor activity
Aspect: molecular function
Evidence codes: IEA electronic annotation

Genes annotated directly (2):
- SAR1B (secretion associated Ras related GTPase 1B): enables, IEA
- SAR1A (secretion associated Ras related GTPase 1A): enables, IEA
